Organism: Homo sapiens
Source: DSigDB
Evidence: kinase inhibitor profiling, Roche panel

Targets (13):
- HIPK2 (homeodomain interacting protein kinase 2): Ki 7.94328 nM
- CDC7 (cell division cycle 7): Ki 0.501187 nM
- CDK5 (cyclin dependent kinase 5): Ki 10.0 nM
- CHEK2 (checkpoint kinase 2): Ki 12.5893 nM
- CDK1 (cyclin dependent kinase 1): Ki 5.01187 nM
- CLK2 (CDC like kinase 2): Ki 10.0 nM
- DYRK1A (dual specificity tyrosine phosphorylation regulated kinase 1A): Ki 6.30957 nM
- CSNK1G2 (casein kinase 1 gamma 2): Ki 7.94328 nM
- CSNK2A1 (casein kinase 2 alpha 1): Ki 3.16228 nM
- DAPK3 (death associated protein kinase 3): Ki 7.94328 nM
- STK17A (serine/threonine kinase 17a): Ki 10.0 nM
- CSNK1G3 (casein kinase 1 gamma 3): Ki 7.94328 nM
- MAPK1 (mitogen-activated protein kinase 1): Ki 10.0 nM

Compound: CHEMBL1999931
